# fumarate transport

Organism: Bos taurus
Source: Gene Ontology annotations
Aspect: biological process
Evidence codes: IBA biological aspect of ancestor; IEA electronic annotation

The directed movement of fumarate into, out of or within a cell, or between cells, by means of some agent such as a transporter or pore.

Genes annotated directly (2):
- SLC13A2 (solute carrier family 13 member 2): involved in, IEA
- SLC13A5 (solute carrier family 13 member 5): involved in, IBA; IEA

Identifier: GO:0015741
Parent terms: is a C4-dicarboxylate transport
